Organism: Homo sapiens
Source: Biocyc, Enrichment Map gene sets

Genes (1):
PTDSS2

Pathway: phosphatidylserine biosynthesis II
Identifier: PWY-7506
